GO term: spindle pole body-nuclear membrane anchor activity
Species: Candida albicans SC5314
Database: Gene Ontology annotations
Description: The binding activity of a molecule that brings together a mitotic spindle pole body and the nuclear membrane, in order to maintain specific membrane location of the spindle pole body.
Identifier: GO:0106166
Synonyms: nuclear membrane-spindle pole body anchor activity; spindle pole body nuclear membrane anchor activity
Parent terms: is a protein-membrane adaptor activity; is a spindle pole body anchor activity
Aspect: molecular function
Evidence codes: IBA biological aspect of ancestor

Genes annotated directly (1):
- CAALFM_C600560WA (uncharacterized protein): enables, IBA
